MP_SMALL_CAPUT_EPIDIDYMIS
Mus musculus, MSigDB 2026.2.Mm, Mammalian Phenotype Ontology

decrease in the average size of the head of the epididymis

Exact source: MP:0009248

Members (5):
- Bmyc (brain expressed myelocytomatosis oncogene)
- Fshr (follicle stimulating hormone receptor)
- Lgr4 (leucine-rich repeat-containing G protein-coupled receptor 4)
- Ros1 (Ros1 proto-oncogene, receptor tyrosine kinase)
- Upk1a (uroplakin 1A)
